Organism: Candida parapsilosis CDC317
Source: Gene Ontology annotations
Aspect: molecular function
Evidence codes: IEA electronic annotation

Genes annotated directly (1):
- GLT1: enables, IEA

GO term: glutamate synthase activity
Catalysis of the formation of L-glutamine and 2-oxoglutarate from L-glutamate, using NADH, NADPH or ferredoxin as hydrogen acceptors.
Identifier: GO:0015930
Parent terms: is a oxidoreductase activity, acting on the CH-NH2 group of donors
